# Hepatopancreas

Organism: Homo sapiens
Source: Enrichr library Jensen TISSUES
Set type: genes or proteins expressed in a tissue or cell type
Resource: http://tissues.jensenlab.org/

Genes (20):
- ADSL (adenylosuccinate lyase)
- ARHGAP18 (Rho GTPase activating protein 18)
- CTSL (cathepsin L)
- DECR1 (2,4-dienoyl-CoA reductase 1)
- DTX1 (deltex E3 ubiquitin ligase 1)
- DTX2 (deltex E3 ubiquitin ligase 2)
- HPGDS (hematopoietic prostaglandin D synthase)
- HSP90AA1 (heat shock protein 90 alpha family class A member 1)
- HSPA4 (heat shock protein family A (Hsp70) member 4)
- KIFC1 (kinesin family member C1)
- LITAF (lipopolysaccharide induced TNF factor)
- LYZ (lysozyme)
- MGAM (maltase-glucoamylase)
- RACK1 (receptor for activated C kinase 1)
- RMRP (RNA component of mitochondrial RNA processing endoribonuclease)
- SELENOM (selenoprotein M)
- SLC5A9 (solute carrier family 5 member 9)
- SPG7 (SPG7 matrix AAA peptidase subunit, paraplegin)
- TMEM132D (transmembrane protein 132D)
- XK (X-linked Kx blood group antigen, Kell and VPS13A binding protein)
